Set: cell migration involved in sprouting angiogenesis
Species: Homo sapiens
Database: Harmonizome dataset GO Biological Process Annotations 2025
Description: The orderly movement of endothelial cells into the extracellular matrix in order to form new blood vessels involved in sprouting angiogenesis. (Gene Ontology, GO_0002042)
Link: http://amigo.geneontology.org/amigo/term/GO:0002042
Set type: biological process
Association: gene-biological process associations from curated gene annotations
Measurement: association by literature curation

Genes (23):
- EGR3 (early growth response 3)
- ADTRP (androgen dependent TFPI regulating protein)
- VEGFA (vascular endothelial growth factor A)
- MIA3 (MIA SH3 domain ER export factor 3)
- PACSIN2 (protein kinase C and casein kinase substrate in neurons 2)
- EFNB2 (ephrin B2)
- KDR (kinase insert domain receptor)
- EPHB4 (EPH receptor B4)
- GREM1 (gremlin 1, DAN family BMP antagonist)
- PIK3R3 (phosphoinositide-3-kinase regulatory subunit 3)
- GPLD1 (glycosylphosphatidylinositol specific phospholipase D1)
- SLIT2 (slit guidance ligand 2)
- EHD4 (EH domain containing 4)
- NRP1 (neuropilin 1)
- CTNND1 (catenin delta 1)
- CRIPTO3 (cripto, EGF-CFC family member 3)
- ROBO1 (roundabout guidance receptor 1)
- FGF13 (fibroblast growth factor 13)
- SRF (serum response factor)
- CDH5 (cadherin 5)
- AKT1 (AKT serine/threonine kinase 1)
- NR4A1 (nuclear receptor subfamily 4 group A member 1)
- MICALL1 (MICAL like 1)
